Gene set: hsa-miR-3134
Species: Homo sapiens
Database: Harmonizome dataset TargetScan Predicted Nonconserved microRNA Targets
Link: http://www.targetscan.org/cgi-bin/targetscan/vert_70/targetscan.cgi?mirg=hsa-miR-3134
Set type: microRNA
Association: target gene-microRNA associations predicted using nonconserved miRNA seed sequences
Measurement: association by computational motif search

Genes (369):
ACADL, GARIN6, DEPDC5, LARS1, ARHGAP11A, FUS, SPATA6, TRIM49, PRAMEF1, TRIM49C, CLEC6A, EMCN, ALG10, SPHKAP, HOMER1, DIPK2A, IFNA2, ZNF227, ZNF10, DCLK1, TTC29, SMAD9, FYRD1, PRH2, THAP6,
CD1E, RAB5IF, C5AR2, YAF2, PTH, ARL3, HNRNPLL, SLC25A53, TGIF2-RAB5IF, CNGB3, HRNR, CNTN5, HHLA2, ADAMTS8, ATAT1, MYADM, NOXRED1, RAB11FIP2, ZNF845, OGN, ZNF492, DPH3P1, ZNF860, POFUT3, NGLY1,
ANGPTL1, SGCD, PDE6A, ZNF284, USP10, ST8SIA2, TMEM207, NUP160, OLR1, TVP23C-CDRT4, FMNL2, ARID3A, SEMA4D, C1orf226, SLC30A8, WDR27, TOMM22, GLI1, SMG7, ABHD17C, UTP25, TTLL2, RUFY3, PKN2, HSPB8,
ARFGEF3, IL33R, ABAT, CDRT4, TCP10L, OCA2, SKA1, PLEKHM3, PCMTD1, EOGT, ADAMTS6, OPN5, TGFB2, ZNF431, YARS1, ZNF337, ZNF510, DLD, PPP2R1B, CNTD1, TMEM212, EIF1, STRIP2, MYCT1, WFS1,
ADAM18, TCAF2, CLEC1A, PGAP1, POMT2, ADAP2, SLC46A1, TMEM18, KLRC4-KLRK1, RAB18, MAPK10, CAST, KLRK1, FAM185A, TTC9C, TMEM125, ZNF117, RAB3C, C20orf173, RHBDD1, C1QTNF9, PPP2R3A, FBXW8, LANCL2, TRAK2,
FAM13B, HDHD2, COLEC10, RAD50, SCAI, COL15A1, MND1, NUDCD1, LRRC3B, AHCYL1, NFASC, FOXL2NB, ODR4, AGER, SPTY2D1, AIRIM, PLEKHO2, SPI1, MRPS23, NEXMIF, DARS2, NPY2R, LNX2, CD6, OPA3,
MTPAP, PPA1, MCTS1, RNF170, VWA8, GMCL1, RND2, GRAMD1C, PREX2, YPEL5, NET1, LRFN5, CFHR5, NPAT, UPF2, USO1, PCSK6, RASA1, DMAC1, ZNF664, ATP7A, DHODH, MAGEB16, MOB3B, ZNF518B,
KBTBD4, PIP5K1B, TBC1D5, PAX5, UBXN8, PLEKHG2, PECAM1, CASP7, NECAB2, PDK3, PCDH20, ZFP2, B3GNT3, CAPZA1, AUTS2, IL12A, IL12B, ZMYM3, CD8B, XKR4, TOP1, SMARCE1, KCNA6, GCFC2, C2orf68,
ZNF599, KRT4, CLCN4, SS18L2, RILPL1, MAP3K20, FBLN1, LRIG1, TM6SF1, ZKSCAN7, PA2G4, LRRC8C, FAM177A1, MAGEL2, SPATA9, ZNF100, CDY1B, AKT2, POLR2M, GCOM1, TAF4B, SLC12A3, CDY1, SESTD1, LNPEP,
ZNF490, MYO16, TCTN3, C3AR1, PCDH9, CYP2C9, PHLDA1, ARL4C, CGRRF1, GPR176, JAK3, ZNF583, KCNQ3, WDR77, ADIPOQ, ZNF813, P2RY13, DSCC1, MRPS14, UGDH, FSTL5, DEFB132, PGBD2, TUBA1B, FSHB,
CIAO1, MED14, SLC71A2, CDK12, ZNF615, ETV7, TMEM71, ZNF460, C1orf56, AOX1, FCHSD1, PRORP, LINC02872, KLHL42, MBNL3, DDX20, ZNF229, PHB1, MYL2, SPRING1, NKX3-1, NEURL1, SP100, LAMC3, PPHLN1,
ZNF331, RHOBTB1, GLIPR2, ZNF37A, MAPK12, SLC9B2, RNF187, ANGEL2, C17orf78, GRIN3A, PRPS1, SSTR2, GPR180, TBL1XR1, HSDL1, LRIT2, RAB31, ESR1, TATDN1, CASC3, VWA3A, SLC25A21, DKC1, MAN2A1, NRROS,
ERP44, ARHGAP20, MOB1A, CSPP1, ZNF532, GRM1, CD22, GCSAML, NIT2, LINC03042, SPAM1, LSAMP, CALCOCO1, CHRNA2, TMEM26, PSD3, NAB1, LMX1A, RPS6KL1, C10orf90, MEGF10, TMX1, RADX, SLITRK4, KIF16B,
ZKSCAN2, SREK1, TRAPPC3L, RHOT1, ZC3H11A, RPS23, SAMD13, NRXN1, SH3GL2, FAM167A, GSKIP, BORCS7, DCBLD2, EPPIN, FLT1, PLCXD2, BMP8B, KAT2B, MARCHF5, LOC100130705, CADM2, GPD2, CCDC68, C12orf56, PAM,
NXPE3, TENT2, PCDHB9, FNDC10, TXNRD3, ADAMTS18, SYT16, STRN3, AP4E1, SLC5A3, ZNF441, ZFP3, BAG2, FN1, EARS2, PLBD2, C16orf82, FCRL5, FBXL7
